# methyl

Organism: Homo sapiens
Source: Harmonizome dataset GeneRIF Biological Term Annotations
Set type: biological term
Association: gene-biological term associations from literature-supported statements describing functions of genes
Measurement: association by literature curation

Genes (69):
- CCND2 (cyclin D2)
- TP53BP1 (tumor protein p53 binding protein 1)
- SHPRH (SNF2 histone linker PHD RING helicase)
- PCNA (proliferating cell nuclear antigen)
- TP53 (tumor protein p53)
- CUL4A (cullin 4A)
- HLCS (holocarboxylase synthetase)
- PNMT (phenylethanolamine N-methyltransferase)
- OASL (2'-5'-oligoadenylate synthetase like)
- DDB1 (damage specific DNA binding protein 1)
- GPR119 (G protein-coupled receptor 119)
- KMT2A (lysine methyltransferase 2A)
- PRMT1 (protein arginine methyltransferase 1)
- GNMT (glycine N-methyltransferase)
- MSMO1 (methylsterol monooxygenase 1)
- PRMT3 (protein arginine methyltransferase 3)
- DCAF1 (DDB1 and CUL4 associated factor 1)
- SCGB3A1 (secretoglobin family 3A member 1)
- RB1 (RB transcriptional corepressor 1)
- OGG1 (8-oxoguanine DNA glycosylase)
- PADI2 (peptidyl arginine deiminase 2)
- JAK1 (Janus kinase 1)
- STAT3 (signal transducer and activator of transcription 3)
- PRMT5 (protein arginine methyltransferase 5)
- DNMT1 (DNA methyltransferase 1)
- CIAPIN1 (cytokine induced apoptosis inhibitor 1)
- MGMT (O-6-methylguanine-DNA methyltransferase)
- GADD45A (growth arrest and DNA damage inducible alpha)
- BTG1 (BTG anti-proliferation factor 1)
- BCHE (butyrylcholinesterase)
- MBD1 (methyl-CpG binding domain protein 1)
- MBD4 (methyl-CpG binding domain 4, DNA glycosylase)
- RAD50 (RAD50 double strand break repair protein)
- RAD9A (RAD9 checkpoint clamp component A)
- NNMT (nicotinamide N-methyltransferase)
- SETD7 (SET domain containing 7, histone lysine methyltransferase)
- SCN5A (sodium voltage-gated channel alpha subunit 5)
- PAF1 (PAF1 component of Paf1/RNA polymerase II complex)
- HMGN1 (high mobility group nucleosome binding domain 1)
- IGF1R (insulin like growth factor 1 receptor)
- XRCC1 (X-ray repair cross complementing 1)
- CDX2 (caudal type homeobox 2)
- MTHFR (methylenetetrahydrofolate reductase)
- MBD2 (methyl-CpG binding domain protein 2)
- HLTF (helicase like transcription factor)
- KDM5B (lysine demethylase 5B)
- CYP11B2 (cytochrome P450 family 11 subfamily B member 2)
- FOXO3 (forkhead box O3)
- CYP2E1 (cytochrome P450 family 2 subfamily E member 1)
- FIBCD1 (fibrinogen C domain containing 1)
- CHD1 (chromodomain helicase DNA binding protein 1)
- HRH4 (histamine receptor H4)
- VEGFA (vascular endothelial growth factor A)
- HNRNPK (heterogeneous nuclear ribonucleoprotein K)
- ME1 (malic enzyme 1)
- XRCC4 (X-ray repair cross complementing 4)
- HIF1A (hypoxia inducible factor 1 subunit alpha)
- H3-4 (H3.4 histone, cluster member)
- F2 (coagulation factor II, thrombin)
- NGF (nerve growth factor)
- AS3MT (arsenite methyltransferase)
- ISG15 (ISG15 ubiquitin like modifier)
- MMP14 (matrix metallopeptidase 14)
- NBN (nibrin)
- MECP2 (methyl-CpG binding protein 2)
- CDX1 (caudal type homeobox 1)
- APC (APC regulator of Wnt signaling pathway)
- CBX5 (chromobox 5)
- BCL2 (BCL2 apoptosis regulator)
